Transcription factor: TGIF1 (TGFB induced factor homeobox 1)
Species: Homo sapiens
Database: ChEA3, ARCHS4 co-expression library
Content: the 300 genes whose expression follows the factor's most closely across public RNA-seq samples

Co-expressed genes (300):
CRIPTO, SINHCAF, ZFP42, VRTN, L1TD1, TERF1, USP44, SLC16A1, TRIM71, POLR3G, CYP2S1, CLDN6, EPHA1, PAWR, PHC1, SALL4, C13orf42, PSMA3, G3BP1, PSAT1, CALM3, ABHD12B, LIN28A, DNMT3B, NANOG,
MYL12B, ZSCAN10, GDI1, RAN, GNB1, AK4, SLC7A3, PI4KA, SEPHS1, FZD7, RPL39L, CNMD, APELA, HHLA1, NR6A1, DPM1, ADD1, AASS, TLE5, ABRACL, PSMA2, WEE1, ESRP1, CD24, TOM1L2,
MFAP2, WDTC1, PRKCB, TLN1, PRKACA, TCF7L1, NCAM1, PPP1R9B, ERVMER34-1, PNLIPRP2, IDH1, PLPPR2, TGIF1P1, PRDX1, TENT5B, PRDM14, NFE2L3, CNIH4, HNRNPA1L2, MAPRE3, LARP7, DCAF13, GNAO1, ANXA6, ZIC5,
YWHAEP1, CELA2B, MGST1, THRA, PSMB5, GNAS, CELA2A, NPM1, IQSEC1, SLC3A2, EEF1E1, KIAA0513, MGAT3, ZIC2, PLA2G1B, SPTAN1, H2AZ1, MTURN, OSTC, DNAJC5, MLLT1, APBB1, STXBP1, RRAS2, SGK1,
SBF1, HMGN2P28, CRIPTO3, NIP7, AMY2A, STMN3, SEPTIN5, HMGB3P6, MAPT, PPP6R1, RAB6B, AP1M2, MAP7D1, SRSF7, CKS2, CTRL, TNFRSF12A, ERP29P1, NOP10, SDHDP2, HNRNPKP4, SLC35E2B, RIPK2, CHD3, SYCN,
SKIL, GULP1, ATP9A, SUMO1, IDS, EXOSC3, EIF4E, NDRG4, DPPA4, SLC38A2, RTN1, RBPMS2, NUDT15, ACAP3, GRK2, MAP1A, LSM12, RAB3A, FAM219A, DNAJB2, FAM168A, LRRK1, AGPAT3, MAN2A2, DCTN1,
TAOK2, NACA2, PODXL, CLSTN1, ILF2, VAMP2, MADD, UGP2, DGKZ, ANXA5, CELA3B, APLP1, KLK1, HECTD4, SEMA6A, GPC4, DNAJC6, TMOD2, CLSTN3, MTHFD2, GLRX3, CDC123, CTRC, HELLS, MAPK8IP3,
CLIP3, DMTN, ZIC3, ABHD17A, PSMD11, BRIX1, CELA3A, MTPN, PIP5K1C, SNRPF, SCAMP5, MPRIP, DYNLL2, ZNF281, MYO18A, PRSS8, HNRNPUL2, SMARCA2, EEF1A1P25, TSPAN6, SSB, CCNC, INA, GP2, KIF5C,
UPP1, CKS1B, EVI5L, SERBP1P6, PSMA6, HIPK2, PRDX3, CHMP4BP1, SEPTIN3, H2AC15, EIF5AP4, CELF3, CBX7, SNAP91, TFAP2A, PLAUR, ABR, ATP8A1, CLN8, CLCN4, CHMP1B, RBFOX1, YWHAG, CPA1, PPP2R5B,
KLF13, RNF187, PPP3R1, NSG2, MRPL32, GNAI2, LDHB, PAICS, CAMKK2, ID3, KIF5A, F11R, H2AC20, JARID2, LAPTM4A, GAS7, TAF9, NRXN2, EVL, VPS26B, PTK2B, EMG1, KNOP1, SLC2A3, NFASC,
PREPL, CTRB1, CDK5R1, UGDH, NFIX, SMS, KCNAB2, SDCBP, OSER1, MFN2, SEPTIN8, CTRB2, SSBP1, IGF2BP3, CTIF, SNRPA1, GCNT2, C2CD2L, PPIAP19, SNPH, DUSP6, PSMD12, HMGB3, RUNDC3A, KCTD14,
SRSF3, MRPL39, CAMTA2, NNT, BEND3, TMEM59L, MAPK11, SV2A, RHEB, JADE1, PNLIPRP1, DPY30, TNK2, ATP6V0A1, CAMK2B, BRSK1, SYT11, PPP1R12C, NRGN, PNLIP, MRPL36, FDX1P1, HPCAL4, DDIT3, FTH1P20
